Organism: Rattus norvegicus
Source: miEAA, GO Annotations indirect mature

microRNAs (3):
rno-miR-1-3p, rno-let-7a-5p, rno-miR-181d-3p

microRNA set: organelle localization by membrane tethering (GO:0140056)
